Organism: Homo sapiens
Source: miEAA, miRPathDB GO Biological process mature

microRNAs (28):
- hsa-miR-200a-3p
- hsa-miR-181a-5p
- hsa-miR-146a-5p
- hsa-miR-203a-3p
- hsa-miR-200c-3p
- hsa-miR-199a-5p
- hsa-miR-34a-5p
- hsa-miR-101-3p
- hsa-miR-200b-3p
- hsa-miR-32-5p
- hsa-miR-125b-5p
- hsa-miR-585-3p
- hsa-miR-429
- hsa-miR-199a-3p
- hsa-miR-145-5p
- hsa-miR-1-3p
- hsa-miR-494-3p
- hsa-miR-140-5p
- hsa-miR-574-3p
- hsa-miR-22-3p
- hsa-miR-144-3p
- hsa-miR-205-5p
- hsa-miR-29a-3p
- hsa-miR-21-5p
- hsa-miR-451a
- hsa-miR-9-3p
- hsa-miR-29b-3p
- hsa-miR-6826-5p

microRNA set: ERK1 and ERK2 cascade
